Relations of Homo sapiens TRAK2 in MSigDB transcription factor motif sets, through Pathway Commons

TRAK2 has its expression controlled by BACH1; BACH2; ESRRA; JUN; MEF2A; RXRB; ZEB1.